# NAD-dependent protein lipoamidase activity

Organism: Bos taurus
Source: Gene Ontology annotations
Aspect: molecular function
Evidence codes: IEA electronic annotation; ISS sequence or structural similarity

Catalysis of the reaction: (R)-N6-lipoyl-L-lysyl-[protein] + H2O + NAD+ = 2''-O-lipoyl-ADP-D-ribose + L-lysyl-[protein] + nicotinamide.

Genes annotated directly (1):
- SIRT4 (sirtuin 4): enables, IEA; ISS

Identifier: GO:0106419
Parent terms: is a acyltransferase activity, transferring groups other than amino-acyl groups
